Gene list: Exc L6 Fezf2 Pogk (id:232)
Species: Homo sapiens
Database: Enrichr library HuBMAP ASCT plus B augmented w RNAseq Coexpression
Set type: marker genes of a cell type
Resource: https://hubmapconsortium.github.io/ccf-asct-reporter/

Genes (96):
AADAT ACO1 ADAMTS15 AFAP1L1 AGTR1 AMOTL1 AMOTL2 ANTXR1 AOX1 ASPH BICC1 CALU CAP2 CAV1 CD276 CDR2L CFL2 CHST3 COL4A1 COL4A2 CSPG4 CTNNAL1 DCBLD2 DZIP1L EGFLAM
EGFR ENAH FAT1 FBXO17 FERMT2 FGF2 FIGN FKBP10 FKBP9 FN1 FOXC1 FSTL1 FZD7 GFPT2 GLI2 GNG12 GPC6 GPR176 GPX8 HOXC8 HSPA12A IGFBP6 ITGB5 KANK2 KIF7
LAMB1 LAMB2 LAMC1 LARP6 LGR4 LIFR MID1 MPP3 MYO1B OBSL1 PACSIN3 PCOLCE2 PDGFRL PKDCC PLOD2 PLS3 PMP22 POPDC3 PPIC PROS1 PRRG1 PTPN21 RAB3IL1 RAI14 RASSF8
RBFOX2 RCN1 RND3 ROR1 SERPINH1 SMAD6 SMARCA1 SNAI2 SNX7 SRPX SYDE1 SYPL2 TEAD1 TEAD4 TENM3 TLN2 TTC23 TWIST2 WWC2 WWTR1 YAP1
